# increased igm level

Organism: Mus musculus (genes given as human orthologs)
Source: Harmonizome dataset MPO Gene-Phenotype Associations
Set type: phenotype
Association: gene-phenotype associations from phenotyping studies of knockout mice
Measurement: association by various assays depending on phenotype

An abnormally increased level of immunoglobulin M in blood. (Human Phenotype Ontology, HP_0003496)

Genes (93):
AICDA, APOE, ASH1L, B2M, BACH2, BANK1, BCL2L11, BIRC3, BTK, CCDC171, CCR6, CD22, CD40, CD69, CD72, CD79B, CD81, CIITA, CR2, CXCR4, DKK3, DLK1, FAS, FASLG, FCER2,
FCGR2B, FCMR, FLT3LG, FOXP3, FYN, GABPB2, GADD45A, GAPT, GNAI2, HLA-DQB1, HRH1, IGHM, IL13, IL6ST, INPP5D, ITGB2, JAK1, LAMA2, LAT, LCK, LTA, LTB, LY86, LYN, MAN2A1,
MAVS, MIR150, NEDD4, NFATC1, NFE2L2, NFKB2, NFKBIE, NHEJ1, NIPAL3, NPY1R, PDCD1LG2, PIK3C2A, PKN1, PLCL2, POU2AF1, PPARG, PRKCD, PTGS2, PTPN22, PTPN6, REL, RELB, RGS13, RNF128, RO60,
SAMSN1, SHARPIN, SIAE, SIGLEC10, SPI1, SPIB, SYK, TANK, TCIRG1, TLR8, TNF, TNFRSF21, TNIP1, UNG, WAS, WIPF1, ZC3H12A, ZNF318

Link: http://www.informatics.jax.org/searches/Phat.cgi?id=MP:0002494
